Organism: Mus musculus
Source: Gene Ontology annotations
Aspect: biological process
Evidence codes: IDA direct assay

Genes annotated directly (1):
- Slc2a4 (solute carrier family 2 (facilitated glucose transporter), member 4): acts upstream of or within, IDA PMID:14562105

GO term: amylopectin biosynthetic process
The chemical reactions and pathways resulting in the formation of amylopectin, the (1->4) linked alpha glucose units with alpha-(1->6) linkages.
Identifier: GO:0010021
Synonyms: amylopectin anabolism; amylopectin biosynthesis; amylopectin formation; amylopectin synthesis
Parent terms: is a macromolecule biosynthetic process; is a carbohydrate derivative biosynthetic process; is a amylopectin metabolic process
